microRNA set: UGUGAUU
Species: Homo sapiens
Database: miEAA, miRBase Seed family mature

microRNAs (1):
- hsa-miR-8070
